Relations of Homo sapiens SMIM19 in curated interaction databases, through Pathway Commons

SMIM19 interacts with ASPH (IntAct/BioGRID) [PMID 32296183]; GET3 (IntAct/BioGRID) [PMID 32296183]; JAGN1 (IntAct/BioGRID) [PMID 32296183]; UBQLN1 (IntAct/BioGRID) [PMID 32296183]; UBQLN2 (IntAct/BioGRID) [PMID 32296183].